PD233763
Homo sapiens, Probes & Drugs

Targets (9):
- SMN1 (survival of motor neuron 1, telomeric): biochemical pActivity 6.2
- RORC (RAR related orphan receptor C): biochemical pActivity 5.62
- HPGD (15-hydroxyprostaglandin dehydrogenase): biochemical pActivity 4.55
- KDM4E (lysine demethylase 4E): biochemical pActivity 5.1
- ALDH1A1 (aldehyde dehydrogenase 1 family member A1): biochemical pActivity 4.65
- THRB (thyroid hormone receptor beta): biochemical pActivity 4.65
- AMPC: biochemical pActivity 4.05
- NPC1 (NPC intracellular cholesterol transporter 1): biochemical pActivity 6.1
- RAB9A (RAB9A, member RAS oncogene family): biochemical pActivity 6.25
